# PYGM

Organism: Homo sapiens
Source: Harmonizome dataset Pathway Commons Protein-Protein Interactions
Set type: interacting protein
Association: protein-protein associations from low-throughput or high-throughput protein-protein interaction data
Measurement: association by data aggregation

phosphorylase, glycogen, muscle. This gene encodes a muscle enzyme involved in glycogenolysis. Highly similar enzymes encoded by different genes are found in liver and brain. Mutations in this gene are associated with McArdle disease (myophosphorylase deficiency), a glycogen storage disease of muscle. Alternative splicing results in multiple transcript variants.[provided by RefSeq, Sep 2009] (NCBI Entrez Gene Database, 5837)

Genes (119):
CACNA1E, CALM1, TRIM55, CACNB3, PHKG1, TRPC6, IGBP1, FAM110A, CACNG4, C1QBP, ARID1B, FKBP1B, TRPM6, CNGA1, TRPV6, CACNA1C, CATSPERG, PHKA2, PPP1R3B, MCOLN2, ATP2B3, CACNB2, ITPR3, SRI, DNM2,
RYR2, TRPV4, TRPV1, MCOLN3, CACNA1A, PPIA, FUS, ITPR2, INTS4, TRPC5, P2RX1, RYR1, HTR3B, MCOLN1, AGTPBP1, HK1, CDC42BPB, DEGS1, SRP72, PTMS, TPCN1, TRPC4AP, GPI, TRPM1, TRPV2,
PRKAB2, TRPA1, HTR3A, TRIM54, PACSIN3, S100A1, TRPC3, NACA4P, PHKG2, CACNA1B, TRPV3, CLASP2, SERBP1, TRPV5, CACNA1D, TRDN, HK3, CATSPER3, CACNG2, CATSPER2, STIM1, CACNB4, TRPM7, ATP2B4, TRIM63,
UBC, HTR3C, TRAPPC2, CACNA2D2, LMNA, TRPM8, ORAI1, POMP, PDE4DIP, PPP2R5A, TOP1, EIF4B, TRPC4, TPCN2, ATP2B2, CATSPERB, WWP1, PHKB, MAP3K3, TRPM2, HK2, CNGB1, RYR3, ITPR1, TRPC7,
TRPM3, HMGB1, INPP5K, TTN, CATSPER4, HTR3D, CACNA2D3, GCK, GYG1, CLIC2, TRPC1, PHKA1, CACNB1, ATP2B1, CATSPER1, SGCG, NIPSNAP2, CATSPERD, TPM2

Link: http://www.ncbi.nlm.nih.gov/gene/5837
